Signature: Leukemia_Andreeff08_09genes
Species: Homo sapiens
Database: GeneSigDB
Description: Supplementary Table 6  Genes associated with overall survival. *Based on 2-fold decrease in gene expression
Tissue: Leukemia
Study organism: Human
Platform: RT-PCR
Source paper: PMID 18668134, SuppTable61

Genes (9):
HOXA1 HOXA10 HOXA2 HOXA3 HOXA4 HOXA5 HOXA7 HOXA9 MEIS1
